extrinsic component of omegasome membrane
Caenorhabditis elegans, Gene Ontology annotations

The component of the omegasome membrane consisting of gene products and protein complexes that are loosely bound to one of its surfaces, but not integrated into the hydrophobic region.

Identifier: GO:0097629
Synonyms: extrinsic to omegasome membrane
Parent terms: is a extrinsic component of organelle membrane; part of omegasome membrane
Aspect: cellular component
Evidence codes: IBA biological aspect of ancestor

Genes annotated directly (1):
- epg-8 (MRG domain-containing protein): is active in, IBA
